GO term: chitinase activity
Species: Saccharomyces cerevisiae S288C
Database: Gene Ontology annotations
Description: Catalysis of the hydrolysis of (1->4)-beta linkages of N-acetyl-D-glucosamine (GlcNAc) polymers of chitin and chitodextrins.
Identifier: GO:0004568
Parent terms: is a hydrolase activity, hydrolyzing O-glycosyl compounds
Child terms with annotated genes: endochitinase activity (4); exochitinase activity (1)
Aspect: molecular function
Evidence codes: IBA biological aspect of ancestor; IEA electronic annotation

Genes annotated directly (2):
- CTS1 (chitinase): enables, IBA
- CTS2 (putative chitinase): enables, IBA; IEA

Further genes annotated to more specific terms (2):
- UTR2 (chitin transglycosylase UTR2)
- CRH1 (transglycosylase)
